Organism: Mus musculus
Source: CellMarker 2.0
Tissue: Retina
Condition: normal

Marker genes (2):
- Esm1 (endothelial cell-specific molecule 1): experiment (PMID 34273276)
- Plvap (plasmalemma vesicle associated protein): experiment (PMID 34273276)

Cell type: Superficial retinal vascular plexus (S-tip cell), Retina
Papers: Specialized endothelial tip cells guide neuroretina vascularization and blood-retina-barrier formation. Developmental cell 2021 (PMID 34273276)
